Organism: Schizosaccharomyces pombe
Source: PomBase single-locus phenotype annotations

Genes whose perturbation gives this phenotype (3):
- pds5 (sister chromatid cohesion factor Pds5): pds5-1 (disruption, Not assayed or wild type, Western blot assay) PMID:11598020
- rum1 (CDK inhibitor Rum1): rum1delta (deletion, Western blot assay) PMID:10921876
- srw1 (substrate-specific mitotic G1 APC coactivator Srw1/Ste9): srw1delta (deletion, Western blot assay) PMID:10921876

Phenotype: normal protein level during mitotic G2 phase
A cell phenotype observed in the vegetative growth phase of the life cycle in which the amount of protein measured in a cell during G2 phase of the mitotic cell cycle is normal (i.e. indistinguishable from wild type). Total protein or a specific protein may be affected.
Identifier: FYPO:0004107
Synonyms: normal protein level during mitotic G2 phase during vegetative growth
Parent terms: is a normal protein level during vegetative growth; is a altered protein level during vegetative growth
